# CARD8

Organism: Homo sapiens
Source: Enrichr library BioPlex 2017
Set type: proteins that physically interact with the named protein or belong to its complex
Resource: http://bioplex.hms.harvard.edu/

Genes (33):
- ACTR6 (actin related protein 6)
- ATXN2 (ataxin 2)
- BCOR (BCL6 corepressor)
- CEP192 (centrosomal protein 192)
- CHD8 (chromodomain helicase DNA binding protein 8)
- DPH1 (diphthamide biosynthesis 1)
- E2F6 (E2F transcription factor 6)
- FLNA (filamin A)
- HDAC3 (histone deacetylase 3)
- KAT14 (lysine acetyltransferase 14)
- LHX6 (LIM homeobox 6)
- LRCH2 (leucine rich repeats and calponin homology domain containing 2)
- LRIF1 (ligand dependent nuclear receptor interacting factor 1)
- MAP3K7 (mitogen-activated protein kinase kinase kinase 7)
- MBIP (MAP3K12 binding inhibitory protein 1)
- MGA (MAX dimerization protein MGA)
- NFRKB (nuclear factor related to kappaB binding protein)
- PCGF6 (polycomb group ring finger 6)
- PEAK1 (pseudopodium enriched atypical kinase 1)
- PRMT2IP (PRMT2 interacting protein)
- SALL2 (spalt like transcription factor 2)
- SGF29 (SAGA complex associated factor 29)
- SRCAP (Snf2 related CREBBP activator protein)
- TAB1 (TGF-beta activated kinase 1 (MAP3K7) binding protein 1)
- TAB2 (TGF-beta activated kinase 1 (MAP3K7) binding protein 2)
- TADA2A (transcriptional adaptor 2A)
- TADA3 (transcriptional adaptor 3)
- USP54 (ubiquitin specific peptidase 54)
- VPS72 (vacuolar protein sorting 72 homolog)
- WDR74 (WD repeat domain 74)
- YEATS2 (YEATS domain containing 2)
- ZNHIT6 (zinc finger HIT-type containing 6)
- ZZZ3 (zinc finger ZZ-type containing 3)
